Gene list: Adult onset angioedema
Species: Homo sapiens
Database: Enrichr library Rare Diseases AutoRIF Gene Lists
Set type: genes associated with a disease
Resource: https://amp.pharm.mssm.edu/geneshot/

Genes (38):
- ACE (angiotensin I converting enzyme)
- AFP (alpha fetoprotein)
- ASL (argininosuccinate lyase)
- C2 (complement C2)
- C3 (complement C3)
- CD4 (CD4 molecule)
- CRP (C-reactive protein)
- DPT (dermatopontin)
- F12 (coagulation factor XII)
- FCN3 (ficolin 3)
- GCA (grancalcin)
- HP (haptoglobin)
- ITCH (itchy E3 ubiquitin protein ligase)
- KIT (KIT proto-oncogene, receptor tyrosine kinase)
- KLKB1 (kallikrein B1)
- KY (kyphoscoliosis peptidase)
- LTC4S (leukotriene C4 synthase)
- MALL (mal, T cell differentiation protein like)
- MARCO (macrophage receptor with collagenous structure)
- MASP2 (MBL associated serine protease 2)
- MBL2 (mannose binding lectin 2)
- MPO (myeloperoxidase)
- PDF (peptide deformylase, mitochondrial)
- POLI (DNA polymerase iota)
- POMC (proopiomelanocortin)
- PRL (prolactin)
- PTGS2 (prostaglandin-endoperoxide synthase 2)
- PTX3 (pentraxin 3)
- REN (renin)
- RHO (rhodopsin)
- SARS1 (seryl-tRNA synthetase 1)
- SCD (stearoyl-CoA desaturase)
- SERPING1 (serpin family G member 1)
- SHBG (sex hormone binding globulin)
- SRI (sorcin)
- TLE5 (TLE family member 5, transcriptional modulator)
- TNF (tumor necrosis factor)
- TTPA (alpha tocopherol transfer protein)
